# intercellular bridge

Organism: Gallus gallus
Source: Gene Ontology annotations
Aspect: cellular component
Evidence codes: IBA biological aspect of ancestor; IEA electronic annotation

A direct connection between the cytoplasm of two cells that is formed following the completion of cleavage furrow ingression during cell division. They are usually present only briefly prior to completion of cytokinesis. However, in some cases, such as the bridges between germ cells during their development, they become stabilised.

Genes annotated directly (3):
- UNC119 (unc-119 lipid binding chaperone): is active in, IBA | located in, IEA
- KLHDC8B (kelch domain containing 8B): is active in, IBA | located in, IEA
- TEX14 (testis expressed 14, intercellular bridge forming factor): is active in, IBA

Genes annotated directly: located in, IEA (22):
ANAPC7, APC2, ARL13B, BIRC5, CD34, COPS2, EPB41, IFT43, KIF18A, KIF23, KLHL22, KLHL4, PCIF1, PHLPP2, RAB35, RCJMB04_19n18, RMDN3, SEPTIN2, SEPTIN9, TPX2, TUBB1, TUBB3

Identifier: GO:0045171
Parent terms: is a cellular anatomical structure
